Kinase: YSK1 (serine/threonine kinase 25)
Species: Homo sapiens
Database: KEA3, NetworKIN library
Content: substrates predicted by NetworKIN

Predicted substrates (23):
AP003355.2 CTTNBP2 CTTNBP2NL DUSP16 EZR GOLGA2 MAP2K3 MBP MOB1B NCK1 NDRG1 PDCD10 PRPF31 RASSF1 SLK STK11 STK24 STK25 STK3 STK4 TCP1 USP36 XAB2
